Organism: Homo sapiens
Source: Enrichr library HuBMAP ASCTplusB augmented 2022
Set type: marker genes of a cell type
Resource: https://hubmapconsortium.github.io/ccf-asct-reporter/

Genes (101):
- ACKR1 (atypical chemokine receptor 1 (Duffy blood group))
- ANKRD35 (ankyrin repeat domain 35)
- BATF (basic leucine zipper ATF-like transcription factor)
- C2CD4B (C2 calcium dependent domain containing 4B)
- CALHM6 (calcium homeostasis modulator family member 6)
- CAMK1G (calcium/calmodulin dependent protein kinase IG)
- CAPNS2 (calpain small subunit 2)
- CCDC178 (coiled-coil domain containing 178)
- CCL2 (C-C motif chemokine ligand 2)
- CCL21 (C-C motif chemokine ligand 21)
- CD74 (CD74 molecule)
- CD93 (CD93 molecule)
- CDH22 (cadherin 22)
- CEACAM1 (CEA cell adhesion molecule 1)
- CERS3 (ceramide synthase 3)
- CFTR (CF transmembrane conductance regulator)
- CH25H (cholesterol 25-hydroxylase)
- CLCA4 (chloride channel accessory 4)
- CLDN5 (claudin 5)
- CLIC6 (CLIC family member 6)
- CLVS2 (clavesin 2)
- CNR1 (cannabinoid receptor 1)
- COX4I2 (cytochrome c oxidase subunit 4I2)
- CPA6 (carboxypeptidase A6)
- CPXM1 (carboxypeptidase X, M14 family member 1)
- CRTAC1 (cartilage acidic protein 1)
- CTSS (cathepsin S)
- CX3CL1 (C-X3-C motif chemokine ligand 1)
- CXCL17 (C-X-C motif chemokine ligand 17)
- CXCL9 (C-X-C motif chemokine ligand 9)
- CYP4B1 (cytochrome P450 family 4 subfamily B member 1)
- DEFB1 (defensin beta 1)
- DPT (dermatopontin)
- DRD1 (dopamine receptor D1)
- ECRG4 (ECRG4 augurin precursor)
- EDN3 (endothelin 3)
- EDNRB (endothelin receptor type B)
- EVX2 (even-skipped homeobox 2)
- FAM107A (family with sequence similarity 107 member A)
- FAM3D (FAM3 metabolism regulating signaling molecule D)
- FGR (FGR proto-oncogene, Src family tyrosine kinase)
- FHL5 (four and a half LIM domains 5)
- FMO2 (flavin containing dimethylaniline monoxygenase 2)
- FOS (Fos proto-oncogene, AP-1 transcription factor subunit)
- FOXI1 (forkhead box I1)
- FOXI2 (forkhead box I2)
- FZD10 (frizzled class receptor 10)
- GALNT5 (polypeptide N-acetylgalactosaminyltransferase 5)
- GJA4 (gap junction protein alpha 4)
- GJB4 (gap junction protein beta 4)
- GNA15 (G protein subunit alpha 15)
- HOXD10 (homeobox D10)
- HOXD11 (homeobox D11)
- HSD11B1 (hydroxysteroid 11-beta dehydrogenase 1)
- IRAG2 (inositol 1,4,5-triphosphate receptor associated 2)
- KRT13 (keratin 13)
- KRT17 (keratin 17)
- KRT17P1 (keratin 17 pseudogene 1)
- KRT23 (keratin 23)
- KRT4 (keratin 4)
- KRT5 (keratin 5)
- LCN6 (lipocalin 6)
- LGALS9 (galectin 9)
- LTF (lactotransferrin)
- LY75 (lymphocyte antigen 75)
- MMP7 (matrix metallopeptidase 7)
- MSMB (microseminoprotein beta)
- NUDT10 (nudix hydrolase 10)
- OLFM4 (olfactomedin 4)
- OR2I1 (olfactory receptor family 2 subfamily I member 1 (gene/pseudogene))
- PDPN (podoplanin)
- PENK (proenkephalin)
- PIGR (polymeric immunoglobulin receptor)
- PLAAT5 (phospholipase A and acyltransferase 5)
- POMC (proopiomelanocortin)
- PROM1 (prominin 1)
- PSCA (prostate stem cell antigen)
- RARRES1 (retinoic acid receptor responder 1)
- RASL12 (RAS like family 12)
- RIPK3 (receptor interacting serine/threonine kinase 3)
- RNASE1 (ribonuclease A family member 1, pancreatic)
- RTP4 (receptor transporter protein 4)
- SALL3 (spalt like transcription factor 3)
- SCGB1A1 (secretoglobin family 1A member 1)
- SCGB3A1 (secretoglobin family 3A member 1)
- SELE (selectin E)
- SERPINB11 (serpin family B member 11)
- SLC14A1 (solute carrier family 14 member 1 (Kidd blood group))
- SMIM10 (small integral membrane protein 10)
- SOX2 (SRY-box transcription factor 2)
- SPARCL1 (SPARC like 1)
- SPON1 (spondin 1)
- SRD5A2 (steroid 5 alpha-reductase 2)
- SULT2B1 (sulfotransferase family 2B member 1)
- TMEM132C (transmembrane protein 132C)
- TP63 (tumor protein p63)
- TRIM29 (tripartite motif containing 29)
- UBD (ubiquitin like modifier D)
- VSIG2 (V-set and immunoglobulin domain containing 2)
- WFDC2 (WAP four-disulfide core domain 2)
- WNT6 (Wnt family member 6)

Gene list: Club Cell Of Prostatic urethra - Prostate Gland
